Organism: Homo sapiens
Source: GTRD 20.06 (part 6 of 6)
Method: at least one ChIP-seq meta-cluster of the factor in the promoter, -1000 to +100 bp from the transcription start site

Bound genes, continued:
SHOC2, SHOX2, SHPK, SHPRH, SHROOM3, SIAE, SIAH1, SIDT2, SIGIRR, SIGLEC10, SIGLEC15, SIGLEC17P, SIGLEC6, SIGLEC7, SIGLECL1, SIGMAR1, SIK2, SIK3, SIKE1, SIL1, SIMC1, SIN3A, SIN3B, SINHCAF, SIPA1,
SIPA1L1, SIPA1L1-AS1, SIPA1L3, SIRAL2, SIRPB1, SIRPD, SIRPG, SIRT1, SIRT2, SIRT3, SIRT5, SIRT6, SIRT7, SIX3-AS1, SIX4, SIX5, SKA1, SKA2, SKA3, SKIC3, SKIC8, SKIDA1, SKIL, SKOR1, SKP1,
SLA, SLA2, SLAIN1, SLAIN2, SLAMF1, SLAMF8, SLBP, SLC10A6, SLC10A7, SLC11A2, SLC12A2, SLC12A2-DT, SLC12A4, SLC12A5, SLC12A5-AS1, SLC12A6, SLC12A7, SLC12A8, SLC12A9, SLC13A3, SLC13A4, SLC13A5, SLC14A1, SLC14A2, SLC15A4,
SLC16A1, SLC16A11, SLC16A12-AS1, SLC16A3, SLC16A5, SLC16A6, SLC16A7, SLC16A9, SLC18A1, SLC18A3, SLC18B1, SLC19A1, SLC19A2, SLC1A2, SLC1A4, SLC1A5, SLC1A6, SLC1A7, SLC20A1, SLC20A2, SLC22A11, SLC22A13, SLC22A15, SLC22A16, SLC22A2,
SLC22A20P, SLC22A23, SLC22A4, SLC22A5, SLC23A2, SLC24A1, SLC24A3, SLC24A4, SLC25A1, SLC25A10, SLC25A11, SLC25A12, SLC25A13, SLC25A15, SLC25A16, SLC25A18, SLC25A19, SLC25A20, SLC25A22, SLC25A23, SLC25A24, SLC25A25, SLC25A26, SLC25A27, SLC25A29,
SLC25A30, SLC25A32, SLC25A35, SLC25A37, SLC25A38, SLC25A39, SLC25A39P2, SLC25A4, SLC25A40, SLC25A42, SLC25A45, SLC25A46, SLC25A48, SLC25A51, SLC25A6, SLC26A1, SLC26A11, SLC26A2, SLC26A6, SLC26A8, SLC27A1, SLC27A2, SLC27A3, SLC27A4, SLC27A5,
SLC27A6, SLC29A1, SLC29A2, SLC29A3, SLC2A1, SLC2A11, SLC2A3, SLC2A4, SLC2A5, SLC2A8, SLC2A9, SLC30A1, SLC30A3, SLC30A6, SLC30A6-DT, SLC30A7, SLC31A2, SLC32A1, SLC33A1, SLC33A2, SLC35A1, SLC35A2, SLC35A3, SLC35A4, SLC35B1,
SLC35B2, SLC35B4, SLC35C1, SLC35D1, SLC35D3, SLC35E1, SLC35E2B, SLC35E3, SLC35E4, SLC35F2, SLC35F5, SLC35G1, SLC35G2, SLC35H1, SLC36A1, SLC36A4, SLC37A1, SLC37A2, SLC37A3, SLC37A4, SLC38A1, SLC38A10, SLC38A2, SLC38A2-AS1, SLC38A3,
SLC38A4, SLC38A4-AS1, SLC38A9, SLC39A10, SLC39A11, SLC39A13, SLC39A14, SLC39A3, SLC39A4, SLC39A6, SLC39A7, SLC39A8, SLC39A9, SLC3A2, SLC40A1, SLC41A2, SLC41A3, SLC41A3-AS1, SLC43A1, SLC43A2, SLC43A3, SLC44A1, SLC44A3, SLC44A3-AS1, SLC45A1,
SLC45A4, SLC46A1, SLC46A3, SLC47A1, SLC47A1P1, SLC48A1, SLC49A3, SLC49A4, SLC4A10, SLC4A11, SLC4A1AP, SLC4A2, SLC4A4, SLC4A5, SLC4A7, SLC4A8, SLC4A8-AS1, SLC50A1, SLC5A1, SLC5A10, SLC5A2, SLC5A3, SLC5A5, SLC5A6, SLC5A9,
SLC60A1, SLC60A2, SLC60A2-DT, SLC60A2P1, SLC66A1, SLC66A2, SLC66A3, SLC67A1, SLC67A2, SLC68A1, SLC6A12, SLC6A13, SLC6A20, SLC6A4, SLC6A5, SLC6A6, SLC6A8, SLC71A1, SLC71A2, SLC71A3P, SLC75A1, SLC7A1, SLC7A11, SLC7A11-AS1, SLC7A2,
SLC7A5, SLC7A5P1, SLC7A6, SLC7A6OS, SLC7A7, SLC7A8, SLC8A1, SLC8A2, SLC8B1, SLC9A1, SLC9A3, SLC9A3-OT1, SLC9A5, SLC9A6, SLC9A7, SLC9A7P1, SLC9A8, SLC9B1, SLC9B2, SLC9C1, SLC9D1, SLCO1A2, SLCO2A1, SLCO2B1, SLCO3A1,
SLCO4C1, SLCO5A1, SLEAR, SLF2, SLFN11, SLFN12, SLFN12L, SLFN13, SLIRP-OT1, SLIT1, SLIT2, SLITRK5, SLK, SLMAP, SLTM, SLU7, SLX4, SLX9, SMAD1, SMAD2, SMAD3, SMAD3-AS1, SMAD4, SMAD6, SMAD7,
SMAD9, SMAGP, SMAP1, SMAP2, SMARCA2, SMARCA4, SMARCAD1, SMARCAD1-DT, SMARCAL1, SMARCB1, SMARCC1, SMARCC2, SMARCD1, SMARCD2, SMARCE1, SMARCE1P5, SMC3, SMC4, SMC5, SMC6, SMCHD1, SMCO4, SMCR8, SMDT1, SMG1,
SMG1P1, SMG1P3, SMG1P5, SMG5, SMG6, SMG7, SMG7-AS1, SMG9, SMIM1, SMIM10L1, SMIM10L2B, SMIM12, SMIM13, SMIM14, SMIM14-DT, SMIM15, SMIM19, SMIM2-AS1, SMIM20, SMIM24, SMIM26, SMIM35, SMIM43, SMIM5, SMO,
SMPD1, SMPD2, SMPD3, SMPD4, SMPD4BP, SMPD4P1, SMPDL3A, SMTN, SMURF2, SMYD3, SMYD4, SMYD5, SNAI1, SNAI2, SNAI3, SNAI3-AS1, SNAP23, SNAP25, SNAP25-AS1, SNAP29, SNAP47, SNAP91, SNAPC3, SNAPC5, SNAPIN,
SNCA, SNCAIP, SNCAIP-AS3, SNCG, SND1, SNF8, SNHG1, SNHG10, SNHG11, SNHG12, SNHG15, SNHG17, SNHG20, SNHG28, SNHG29, SNHG31, SNHG32, SNHG4, SNHG7, SNHG8, SNORA10B, SNORA11B, SNORA13, SNORA14B, SNORA16A,
SNORA20, SNORA21, SNORA24, SNORA26, SNORA36B, SNORA40, SNORA41B, SNORA44, SNORA48, SNORA57, SNORA65, SNORA68, SNORA70B, SNORA70E, SNORA73A, SNORA73B, SNORA78, SNORA7A, SNORA7B, SNORC, SNORD101, SNORD114-10, SNORD114-5, SNORD114-9, SNORD116-22,
SNORD121A, SNORD124, SNORD12C, SNORD13, SNORD13P3, SNORD15A, SNORD2, SNORD23, SNORD25, SNORD26, SNORD27, SNORD28B, SNORD3J, SNORD43, SNORD46, SNORD48, SNORD49A, SNORD53B, SNORD54, SNORD55, SNORD58A, SNORD58B, SNORD59A, SNORD7, SNRK,
SNRNP200, SNRNP25, SNRNP35, SNRNP40, SNRNP70, SNRPA, SNRPA1, SNRPC, SNRPD1, SNRPD2, SNRPD3, SNRPE, SNRPG, SNRPN, SNTB1, SNTB2, SNTG2, SNU13, SNUPN, SNURF, SNX1, SNX10, SNX10-AS1, SNX11, SNX12,
SNX14, SNX16, SNX17, SNX18, SNX19, SNX20, SNX22, SNX24, SNX25, SNX25P1, SNX29, SNX3, SNX30-DT, SNX33, SNX4, SNX5, SNX6, SNX7, SNX8, SNX9, SOAT1, SOBP, SOCS2, SOCS2-AS1, SOCS3,
SOCS3-DT, SOCS4, SOCS5, SOCS6, SOD2, SORBS1, SORBS3, SORD2P, SORL1, SORT1, SOS1, SOS2, SOWAHD, SOX10, SOX12, SOX13, SOX18, SOX2-OT, SOX6, SOX7, SOX8, SOX9-AS1, SP1, SP100, SP110,
SP140, SP140L, SP3, SP4, SP7, SPA17, SPACA1, SPACA5, SPACA6, SPAG1, SPAG16, SPAG17, SPAG4, SPAG7, SPAG8, SPAG9, SPARC, SPARCL1, SPART, SPART-AS1, SPAST, SPATA1, SPATA13, SPATA13-AS1, SPATA2,
SPATA20, SPATA31G1, SPATA33, SPATA4, SPATA41, SPATA6, SPATA7, SPATC1, SPATC1L, SPATS2, SPATS2L, SPC25, SPCS1, SPCS2, SPCS3, SPCS3-AS1, SPDYA, SPDYC, SPECC1, SPECC1L, SPECC1L-ADORA2A, SPEF2, SPEG, SPEM1, SPEN,
SPEN-AS1, SPG11, SPG21, SPHK1, SPHK2, SPI1, SPICE1, SPIDR, SPIN1, SPIN2B, SPIN3, SPIN4, SPINDOC, SPINK2, SPINK4, SPINK7, SPINT1, SPINT1-AS1, SPINT2, SPIRE1, SPIRE2, SPMIP3, SPMIP4, SPMIP8, SPN,
SPNS1, SPNS2, SPNS3, SPO11, SPOCD1, SPOCK1, SPOCK2, SPOCK3, SPON2, SPOP, SPOPL, SPOUT1, SPP1, SPPL2A, SPPL2B, SPRED1, SPRED2, SPRING1, SPRR2D, SPRR2G, SPRY1, SPRY2, SPRY4, SPRYD3, SPRYD4,
SPSB4, SPTAN1, SPTB, SPTBN1, SPTBN4, SPTBN5, SPTLC1, SPTLC2, SPX, SQLE, SQLE-DT, SQOR, SQSTM1, SRA1, SRBD1, SRC, SRCAP, SRCAP-AS1, SRCIN1, SRD5A1, SRD5A3, SRD5A3-AS1, SREBF1, SREBF2, SREK1,
SRF, SRFBP1, SRGAP1, SRGAP2, SRGAP3, SRI, SRM, SRP14-DT, SRP19, SRP54, SRP68, SRP9, SRPK1, SRPK2, SRPK3, SRPRB, SRPX2, SRR, SRRD, SRRM1, SRRM2, SRRM2-AS1, SRRM3, SRRM5, SRSF1,
SRSF10, SRSF11, SRSF2, SRSF3, SRSF5, SRSF6, SRSF7, SRSF9, SRXN1, SS18, SS18L1, SS18L2, SSB, SSBP1, SSBP2, SSBP3, SSBP4, SSC5D, SSH1, SSH2, SSH3, SSPN, SSPOP, SSR1, SSR1P2,
SSR2, SSR3, SSR4P1, SSRP1, SSTR2, SSTR5, SSTR5-AS1, SSU72, SSU72-AS1, SSX2IP, ST13, ST13P17, ST3GAL1, ST3GAL2, ST3GAL3, ST3GAL4, ST3GAL5, ST3GAL6, ST6GAL1, ST6GAL2, ST6GALNAC2, ST6GALNAC3, ST6GALNAC6, ST7-OT4, ST7L,
ST8SIA1, ST8SIA5, ST8SIA6, STAB1, STAC2, STAG1, STAG1-DT, STAG2, STAG3, STAG3L3, STAG3L4, STAG3L5P, STAM, STAM-DT, STAM2, STAMBP, STAMBPL1, STAP1, STAP2, STARD10, STARD13, STARD13-AS, STARD3, STARD3NL, STARD4,
STARD5, STARD6, STARD7, STARD9, STAT1, STAT2, STAT3, STAT4, STAT4-AS1, STAT5A, STAT5B, STAT6, STAU1, STAU2, STAU2-AS1, STBD1, STC1, STC2, STEAP1, STEAP2, STEAP3, STEAP4, STIL, STIM1, STIM1-AS1,
STIM2, STIM2-AS1, STIMATE, STIMATE-MUSTN1, STING1, STIP1, STK10, STK11, STK11IP, STK16, STK17A, STK17B, STK24, STK25, STK3, STK31, STK32B, STK32C, STK33, STK35, STK36, STK38, STK38L, STK4, STK4-DT,
STK40, STKLD1, STMN1, STMN3, STMP1, STN1, STOM, STOML1, STOML2, STON2, STOX2, STPG1, STPG2, STRA6, STRADA, STRADB, STRAP, STRBP, STRIP1, STRN, STRN3, STRN4, STT3A, STT3A-AS1, STT3B,
STUB1, STUB1-DT, STUM, STX10, STX12, STX16, STX16-NPEPL1, STX18, STX18-AS1, STX1A, STX1B, STX2, STX3, STX4, STX5, STX5-DT, STX7, STXBP1, STXBP2, STXBP4, STXBP5, STXBP5-AS1, STXBP6, STYK1, STYX,
STYXL1, STYXL2, SUB1, SUCLG1, SUCLG2, SUCLG2-DT, SUCO, SUGCT, SUGP1, SUGP2, SUGT1, SUGT1-DT, SUGT1P3, SUGT1P4-STRA6LP, SUGT1P4-STRA6LP-CCDC180, SULF1, SULF2, SULT1A1, SULT1A2, SULT1C4, SULT1D1P2, SULT4A1, SULT6B1, SUMF2, SUMO1,
SUMO2, SUN1, SUN2, SUOX, SUPT16H, SUPT20H, SUPT4H1, SUPT5H, SUPT7L, SUPV3L1, SURF1, SURF2, SURF4, SUSD1, SUSD3, SUSD4, SUSD6, SUV39H2, SV2B, SV2C, SVBP, SVEP1, SVIL, SVIL-AS1, SVIP,
SVOP, SVOPL, SWAP70, SWI5, SWT1, SYAP1, SYBU, SYCE1L, SYCE2, SYCE3, SYCP2L, SYDE2, SYF2, SYK, SYMPK, SYN1, SYN3, SYNC, SYNCRIP, SYNDIG1L, SYNE1, SYNE2, SYNE3-AS1, SYNGAP1, SYNJ1,
SYNJ2, SYNM, SYNPO, SYNPO2, SYNPO2L, SYNRG, SYP, SYPL1, SYPL2, SYS1, SYS1-DBNDD2, SYT11, SYT17, SYT3, SYT5, SYT6, SYT7, SYT8, SYT9-AS1, SYTL1, SYTL2, SYTL3, SYVN1, SZRD1, TAAR5,
TAB1, TAB2, TACC1, TACC2, TACC3, TACR1, TACR2, TADA1, TADA2A, TADA2B, TADA3, TAF1, TAF10, TAF11, TAF13, TAF15, TAF1A, TAF1A-AS1, TAF1B, TAF1C, TAF1D, TAF2, TAF3, TAF4, TAF4B,
TAF5, TAF5L, TAF8, TAF9, TAFA1, TAFA2, TAGAP, TAGAP-AS1, TAGLN2, TAL1, TAL2, TALDO1, TAMALIN, TANC1, TANC2, TANGO2, TANK, TAOK1, TAOK2, TAOK3, TAP1, TAP2, TAPBP, TAPBPL, TAPT1,
TAPT1-AS1, TARBP1, TARDBP, TARID, TARS2, TARS3, TAS2R1, TAS2R12P, TAS2R15P, TAS2R2, TASL, TASOR, TAT-AS1, TATDN1, TATDN2, TATDN3, TAX1BP1-AS1, TBATA, TBC1D1, TBC1D10A, TBC1D10B, TBC1D10C, TBC1D13, TBC1D14, TBC1D15,
TBC1D16, TBC1D17, TBC1D19, TBC1D2, TBC1D22A, TBC1D22B, TBC1D23, TBC1D24, TBC1D2B, TBC1D30, TBC1D31, TBC1D32, TBC1D4, TBC1D5, TBC1D8, TBC1D8-AS1, TBC1D9B, TBCB, TBCC, TBCCD1, TBCD, TBCEL, TBILA, TBK1, TBKBP1,
TBL1X, TBL1XR1, TBL1YP1, TBL2, TBL3, TBPL1, TBR1, TBX15, TBX19, TBX2, TBX20, TBX21, TBX4, TBX6, TCAF1, TCAIM, TCAM1P, TCEA2, TCEA3, TCEANC, TCERG1, TCF12, TCF24, TCF25, TCF3,
TCF4, TCF7, TCF7L1, TCF7L1-IT1, TCF7L2, TCHP, TCIRG1, TCN1, TCN2, TCOF1, TCP1, TCP11, TCP11L1, TCP11L2, TCTA, TCTN1, TCTN3, TDG, TDH, TDH-AS1, TDP1, TDP2, TDRD10, TDRD15, TDRD3,
TDRD7, TDRKH, TDRKH-AS1, TEAD1, TEAD3, TEAD4, TEC, TECPR1, TECPR2, TECR, TECRP2, TECTB, TEDC1, TEDC2-AS1, TEF, TEFM, TEKT3, TEKT4, TEKTIP1, TENM2, TENM3, TENM4-AS1, TENT4A, TENT4B, TENT5A,
TENT5C, TENT5C-DT, TEP1, TERF2, TERT, TES, TESK2, TESMIN, TESPA1, TET2, TET3, TEX14, TEX19, TEX2, TEX22, TEX26-AS2, TEX261, TEX264, TEX30, TEX38, TEX48, TEX9, TFAM, TFAP2E-AS1, TFAP4,
TFB2M, TFCP2, TFDP1, TFDP2, TFE3, TFEB, TFEC, TFG, TFIP11, TFIP11-DT, TFPI, TFPT, TFR2, TG, TGDS, TGFA, TGFB1, TGFB1I1, TGFB2, TGFBI, TGFBR1, TGFBR2, TGFBR3, TGFBR3L, TGIF1,
TGIF2, TGILR, TGM2, TGM5, TGOLN2, TGS1, TH2LCRR, THADA, THAP1, THAP10, THAP12, THAP3, THAP4, THAP7, THAP7-AS1, THAP8, THAP9, THAP9-AS1, THBD, THBS1, THBS3, THBS3-AS1, THEM4, THEM5, THEM6,
THOC1, THOC3, THOC5, THOC7, THOP1, THRA, THRAP3, THRB, THRSP, THSD1, THSD4, THSD7A, THUMPD1, THUMPD2, THUMPD3, THUMPD3-AS1, TIA1, TIAL1, TIAM2, TICAM1, TICAM2, TIE1, TIFA, TIGAR, TIGD1,
TIGD2, TIGD4, TIGD5, TIGD6, TIGD7, TIMELESS, TIMM10, TIMM17A, TIMM21, TIMM22, TIMM44, TIMM8B, TIMM9, TIMP1, TIMP2, TIMP3, TINF2, TIPARP, TIPE1, TIPE3, TIPIN, TIPRL, TIRAP, TJAP1, TJP1,
TJP2, TJP3, TK2, TKFC, TKT, TLCD1, TLCD2, TLCD3A, TLCD3B, TLCD4, TLCD4-RWDD3, TLDC2, TLE1, TLE1-DT, TLE2, TLE3, TLE4, TLE5, TLE6, TLE7, TLK1, TLK2, TLL2, TLN1, TLN2,
TLN2-AS2, TLNRD1, TLR1, TLR4, TLR6, TM2D1, TM2D2, TM2D3, TM4SF1, TM4SF1-AS1, TM4SF19-AS1, TM4SF5, TM6SF1, TM7SF3, TM9SF1, TM9SF2, TM9SF3, TM9SF4, TMA16, TMA7, TMA7B, TMBIM1, TMBIM4, TMBIM6, TMBIM7P,
TMC2, TMC4, TMC6, TMC8, TMCC1, TMCC1-DT, TMCC2, TMCC3, TMCO1, TMCO4, TMCO5A, TMCO6, TMED1, TMED10, TMED2, TMED5, TMED6, TMED7, TMED7-TICAM2, TMED9, TMEFF1, TMEFF2, TMEM101, TMEM105, TMEM106A,
TMEM106C, TMEM116, TMEM117, TMEM120A, TMEM120B, TMEM121, TMEM121B, TMEM123, TMEM123-DT, TMEM126A, TMEM127, TMEM130, TMEM131, TMEM131L, TMEM132C, TMEM132D, TMEM132E, TMEM132E-DT, TMEM138, TMEM140, TMEM141, TMEM143, TMEM144, TMEM145, TMEM147-AS1,
TMEM14B, TMEM14B-DT, TMEM14C, TMEM150B, TMEM150C, TMEM154, TMEM156, TMEM161B, TMEM161B-DT, TMEM164, TMEM165, TMEM167A, TMEM167B, TMEM168, TMEM169, TMEM170A, TMEM170B, TMEM171, TMEM175, TMEM177, TMEM178A, TMEM178B, TMEM179, TMEM179B, TMEM18,
TMEM18-DT, TMEM181, TMEM182, TMEM183AP1, TMEM183AP2, TMEM184A, TMEM184B, TMEM184B-AS1, TMEM185A, TMEM185B, TMEM186, TMEM187, TMEM191A, TMEM192, TMEM198, TMEM198B, TMEM200A, TMEM200B, TMEM201, TMEM204, TMEM205, TMEM208, TMEM209, TMEM216, TMEM217,
TMEM218, TMEM219, TMEM221, TMEM222, TMEM223, TMEM225B, TMEM229B, TMEM234, TMEM235, TMEM237, TMEM242, TMEM243, TMEM248, TMEM25, TMEM250, TMEM254, TMEM255B, TMEM256, TMEM258, TMEM259, TMEM26, TMEM260, TMEM263, TMEM263-DT, TMEM266,
TMEM267, TMEM268, TMEM272, TMEM273, TMEM30A-DT, TMEM33, TMEM37, TMEM39A, TMEM39B, TMEM41A, TMEM41B, TMEM44, TMEM45B, TMEM50A, TMEM50B, TMEM51, TMEM51-AS1, TMEM52, TMEM52B, TMEM53, TMEM54, TMEM59, TMEM59L, TMEM60, TMEM61,
TMEM62, TMEM63A, TMEM63B, TMEM63C, TMEM64, TMEM65, TMEM67, TMEM68, TMEM69, TMEM70, TMEM79, TMEM80, TMEM87A, TMEM87B, TMEM9, TMEM91, TMEM94, TMEM97, TMF1, TMIE, TMIGD2, TMIGD3, TMOD1, TMOD2, TMPO,
TMPO-AS1, TMPOP2, TMPRSS4, TMPRSS7, TMSB10, TMSB4X, TMT1A, TMTC1, TMTC3, TMTC4, TMUB2, TMX1, TMX2, TMX2-CTNND1, TMX3, TMX4, TNC, TNF, TNFAIP1, TNFAIP2, TNFAIP3, TNFAIP6, TNFAIP8, TNFRSF10A, TNFRSF10A-DT,
TNFRSF10B, TNFRSF10B-AS1, TNFRSF10C, TNFRSF10D, TNFRSF11A, TNFRSF11B, TNFRSF12A, TNFRSF14, TNFRSF17, TNFRSF18, TNFRSF19, TNFRSF4, TNFRSF6B, TNFRSF8, TNFSF10, TNFSF11, TNFSF12, TNFSF12-TNFSF13, TNFSF13, TNFSF13B, TNFSF14, TNFSF15, TNFSF4, TNFSF8, TNFSF9,
TNIK, TNIP1, TNIP2, TNIP3, TNK2, TNKS, TNKS2, TNKS2-DT, TNNI2, TNPO1, TNPO2, TNR, TNRC18, TNRC6A, TNRC6B, TNRC6C, TNS1, TNS2, TNS2-AS1, TNS3, TNS4, TOB1, TOB1-AS1, TOB2, TOE1,
TOGARAM1, TOLLIP, TOLLIP-DT, TOM1, TOM1L1, TOM1L2, TOMM20L, TOMM22, TOMM40, TOMM40L, TOMM5, TONSL, TOP1MT, TOP2A, TOP2B, TOP3A, TOP3B, TOP6BL, TOPBP1, TOR1A, TOR1AIP1, TOR1AIP2, TOR1B, TOR3A, TOX,
TOX-DT, TP53, TP53BP1, TP53BP2, TP53I11, TP53I13, TP53I3, TP53INP1, TP53INP2, TP53TG1, TP73, TPCN1, TPD52L1, TPD52L2, TPGS1, TPGS2, TPH2, TPI1, TPK1, TPM1, TPM2, TPM3, TPM4, TPMT, TPO,
TPP2, TPPP, TPPP2, TPR, TPRA1, TPRG1, TPRG1-AS2, TPRG1L, TPRKB, TPRN, TPSG1, TPST1, TPST2, TPT1, TPTE2-AS1, TRA2A, TRA2B, TRABD, TRAC, TRADD, TRAF1, TRAF2, TRAF3, TRAF3IP2, TRAF3IP2-AS1,
TRAF3IP3, TRAF4, TRAF5, TRAF6, TRAIP, TRAJ10, TRAJ11, TRAJ12, TRAJ16, TRAJ27, TRAJ29, TRAJ31, TRAJ35, TRAJ54, TRAJ55, TRAJ7, TRAK1, TRAK2, TRAM1, TRAM2, TRAM2-AS1, TRANK1, TRAP1, TRAPPC1, TRAPPC10,
TRAPPC11, TRAPPC12, TRAPPC13, TRAPPC14, TRAPPC2, TRAPPC2B, TRAPPC2L, TRAPPC3, TRAPPC4, TRAPPC5, TRAPPC6B, TRAPPC8, TRAPPC9, TRAV13-1, TRAV14DV4, TRAV24, TRAV26-1, TRAV38-2DV8, TRBJ2-5, TRBJ2-6, TRBJ2-7, TRBV10-3, TRBV11-3, TRBV27, TRBV30,
TRCG1P, TRCR1, TRD-AS1, TRDD3, TRDMT1, TREML2, TRG-AS1, TRGV11, TRGV5P, TRGV7, TRGV9, TRH, TRHDE, TRIAP1, TRIB1, TRIB2, TRIB3, TRIM11, TRIM13, TRIM15, TRIM2, TRIM22, TRIM23, TRIM24, TRIM26,
TRIM27, TRIM28, TRIM29, TRIM3, TRIM32, TRIM33, TRIM35, TRIM36, TRIM37, TRIM38, TRIM39, TRIM4, TRIM40, TRIM41, TRIM44, TRIM45, TRIM46, TRIM47, TRIM52, TRIM56, TRIM58, TRIM59, TRIM59-IFT80, TRIM60, TRIM61,
TRIM65, TRIM67, TRIM68, TRIM69, TRIM7, TRIM71, TRIM8, TRIM9, TRIO, TRIOBP, TRIP10, TRIP11, TRIP12, TRIP13, TRIP4, TRIP6, TRIQK, TRIR, TRIT1, TRMO, TRMT1, TRMT10B, TRMT10C, TRMT11, TRMT112,
TRMT13, TRMT1L, TRMT2A, TRMT2B, TRMT44, TRMT6, TRMT61A, TRMT61B, TRMT9B, TRMU, TRNAU1AP, TRNP1, TRNT1, TROAP, TRPA1, TRPC1, TRPC4AP, TRPC6, TRPC6P10, TRPC6P7, TRPM1, TRPM3, TRPM4, TRPM7, TRPM8,
TRPT1, TRPV2, TRPV3, TRPV4, TRUB2, TSACC, TSC1, TSC2, TSC22D1, TSC22D2, TSC22D3, TSC22D4, TSEN15, TSEN2, TSEN34, TSEN54, TSFM, TSG101, TSGA10, TSHR, TSHZ1, TSHZ2, TSKU, TSKU-AS1, TSLIG2,
TSLIG3B, TSLIG3C, TSLP, TSN, TSNARE1, TSNAX, TSNAX-DISC1, TSNAX-DT, TSNAXIP1, TSPAN10, TSPAN11, TSPAN14, TSPAN15, TSPAN17, TSPAN18, TSPAN3, TSPAN31, TSPAN32, TSPAN33, TSPAN4, TSPAN5, TSPAN9, TSPEAR, TSPO, TSPOAP1-AS1,
TSPY26P, TSPYL2, TSR1, TSR2, TSR3, TSSC4, TSSK6, TST, TSTD1, TSTD2, TSTD3, TTBK1, TTC1, TTC12, TTC12-DT, TTC13, TTC14, TTC14-DT, TTC16, TTC17, TTC19, TTC21A, TTC21B, TTC23, TTC24,
TTC28, TTC28-AS1, TTC3, TTC31, TTC32, TTC33, TTC34, TTC36-AS1, TTC38, TTC39A, TTC39B, TTC39C-AS1, TTC4, TTC41P, TTC5, TTC7A, TTC7B, TTC8, TTC9, TTC9-DT, TTC9C, TTF2, TTI2, TTL, TTLL10,
TTLL11, TTLL12, TTLL13, TTLL3, TTLL4, TTLL5, TTLL6, TTLL9, TTN, TTPA, TTPAL, TTYH1, TTYH2, TTYH3, TUB, TUBA1A, TUBA1B, TUBA1C, TUBA3FP, TUBA4A, TUBA4B, TUBA8, TUBAP13, TUBB, TUBB2A,
TUBB3, TUBB4A, TUBB4B, TUBB6, TUBD1, TUBG1, TUBG2, TUBGCP2, TUBGCP3, TUBGCP4, TUBGCP5, TUBGCP6, TUFM, TUG1, TULP3, TULP4, TUNAR, TUSC2, TUT1, TUT4, TUT7, TVP23B, TVP23C, TVP23C-CDRT4, TWF1,
TWIST1, TWNK, TWSG1, TWSG1-DT, TXLNA, TXLNB, TXLNG, TXNDC11, TXNDC12, TXNDC15, TXNDC16, TXNDC17, TXNDC5, TXNDC8, TXNDC9, TXNIP, TXNL1, TXNL4A, TXNRD1, TXNRD2, TXNRD3, TYK2, TYMS, TYMSP2, TYRO3,
TYRP1, TYSND1, TYW3, TYW5, TZMP1, U2AF2, U2SURP, U2SURP-AS1, U47924.3, U62317.1, U62631.1, U91324.1, UACA, UAP1L1, UBA1, UBA2, UBA52, UBA6, UBA6-DT, UBA7, UBAC1, UBAC2, UBALD1, UBALD2, UBAP1,
UBAP2, UBAP2L, UBASH3A, UBASH3B, UBC, UBE2A, UBE2B, UBE2D2, UBE2D3, UBE2D4, UBE2E1, UBE2E3, UBE2F, UBE2F-SCLY, UBE2H, UBE2I, UBE2J1, UBE2J2, UBE2K, UBE2L3, UBE2L5, UBE2L6, UBE2N, UBE2Q1, UBE2Q2,
UBE2Q2P1, UBE2Q2P13, UBE2Q2P6, UBE2Q2P7, UBE2R2, UBE2S, UBE2Z, UBE3A, UBE3B, UBE3C, UBE4B, UBFD1, UBIAD1, UBL4A, UBL5, UBL7, UBL7-DT, UBN1, UBN2, UBOX5, UBOX5-AS1, UBP1, UBQLN1, UBQLN1-AS1, UBQLN4,
UBR1, UBR3, UBR4, UBR5, UBR7, UBTD1, UBTD2, UBTF, UBXN1, UBXN10, UBXN2A, UBXN2B, UBXN4, UBXN6, UBXN7, UCHL3, UCHL5, UCKL1, UCN2, UCP1, UCP2, UEVLD, UFC1, UFD1, UFD1-AS1,
UFL1, UFSP1, UFSP2, UGCG, UGDH, UGDH-AS1, UGGT1, UGGT2, UGP2, UGT1A10, UHMK1, UHRF1, UHRF2, UIMC1, ULK1, ULK2, ULK3, ULK4, ULK4P2, UMAD1, UMODL1, UNC119, UNC119B, UNC13D, UNC45A,
UNC45B, UNC50, UNC5B, UNC5D, UNC93B1, UNC93B8, UNKL, UPB1, UPF1, UPF2, UPF3A, UPK3B, UPP1, UPP2, UQCC1, UQCC2, UQCC3, UQCC4, UQCC5, UQCC6, UQCR10, UQCR11, UQCRB, UQCRC1, UQCRC2,
UQCRH, URAHP, URB2, URGCP, URGCP-MRPS24, URI1, UROD, USB1, USE1, USF2, USH1G, USHBP1, USO1, USP1, USP10, USP11, USP12, USP13, USP14, USP15, USP16, USP19, USP20, USP21, USP22,
USP24, USP27X, USP27X-DT, USP28, USP3, USP3-AS1, USP30, USP31, USP32, USP33, USP34, USP34-DT, USP35, USP36, USP37, USP38, USP38-DT, USP39, USP4, USP40, USP41P, USP43, USP44, USP45, USP46,
USP46-DT, USP47, USP48, USP49, USP5, USP50, USP53, USP54, USP6NL, USP6NL-AS1, USP7, USP7-AS1, USP7P1, USP8, USP9X, USPL1, UST, UTP14A, UTP18, UTP23, UTP3, UTP4, UTP6, UTRN, UTS2B,
UVRAG, UVSSA, UXS1, VAC14, VAC14-AS1, VAMP1, VAMP2, VAMP7, VAMP8, VANGL1, VANGL2, VAPA, VARS1, VARS2, VASH1, VASH2, VASN, VASP, VAT1, VAT1L, Vault-3, VAV1, VAV2, VAV3, VCAM1,
VCAN, VCF1, VCF2, VCP, VCPIP1, VCPKMT, VDAC1, VDAC1P9, VDAC2, VDAC3, VDR, VEGFA, VEGFB, VEPH1, VEZF1, VEZT, VEZTP1, VGF, VGLL3, VGLL4, VHL, VHLL, VIL1, VILL, VIM,
VIM-AS1, VIP, VIPAS39, VIPR1, VIRMA, VIRMA-DT, VKORC1, VKORC1L1, VLDLR, VLDLR-AS1, VMA22, VMAC, VMO1, VMP1, VN2R10P, VNN2, VNN3P, VOPP1, VPREB1, VPS11, VPS13A, VPS13B, VPS13B-DT, VPS13C, VPS13D,
VPS18, VPS26A, VPS26B, VPS26C, VPS28, VPS29, VPS35, VPS35L, VPS36, VPS37A, VPS37B, VPS37C, VPS37D, VPS39, VPS41, VPS4A, VPS4B, VPS51, VPS52, VPS53, VPS54, VPS8, VPS9D1, VRK2, VRK3,
VRTN, VSIG10, VSIG10L, VSIR, VSNL1, VSTM2A, VSTM5, VTA1, VTI1A, VTI1B, VTRNA1-1, VTRNA1-2, VTRNA1-3, VTRNA2-1, VWA1, VWA3B, VWA5B2, VWA7, VWA8, VWA8-AS1, VWCE, VXN, WAC, WAPL, WAPL-DT,
WARS1, WAS, WASF1, WASF2, WASH3P, WASHC2A, WASHC2C, WASHC2FP, WASHC3, WASHC4, WASL, WASL-DT, WBP1, WBP2, WBP4, WDCP, WDFY1, WDFY2, WDFY3, WDFY3-AS2, WDFY4, WDHD1, WDPCP, WDR1, WDR11,
WDR11-DT, WDR12, WDR17, WDR18, WDR19, WDR20, WDR24, WDR26, WDR27, WDR31, WDR33, WDR35, WDR35-DT, WDR37, WDR38, WDR4, WDR41, WDR43, WDR45, WDR45B, WDR47, WDR48, WDR49, WDR5, WDR53,
WDR54, WDR59, WDR6, WDR62, WDR64, WDR7, WDR70, WDR74, WDR75, WDR76, WDR81, WDR82, WDR86, WDR86-AS1, WDR87, WDR87BP, WDR89, WDR90, WDSUB1, WDTC1, WEE1, WEE2-AS1, WFDC2, WFDC21P, WFDC3,
WHR1, WHRN, WHSC1L2P, WIF1, WIPF1, WIPF2, WIPF3, WIPI1, WIZ, WNK2, WNK4, WNT1, WNT10A, WNT10B, WNT2B, WNT3, WNT4, WNT5B, WNT7A, WNT9B, WRAP53, WRAP73, WRNIP1, WSB2, WSCD1,
WT1, WT1-AS, WTAP, WTAPP1, WWC2, WWC2-AS1, WWC2-AS2, WWC3, WWP1, WWP2, WWTR1, WWTR1-AS1, XAB2, XBP1, XDH, XG, XIAPP1, XIRP2, XIST, XKR4, XKR5, XKR6, XKRX, XNDC1N, XPA,
XPC, XPNPEP1, XPNPEP3, XPO1, XPO4, XPO5, XPO6, XPO7, XPOT, XPOTP1, XRCC1, XRCC2, XRCC3, XRCC5, XRCC6, XRN1, XRRA1, XTBD1, XTBD1P3, XXYLT1, XXYLT1-AS1, XYLT1, XYLT2, YAE1, YAE1-DT,
YAF2, YAP1, YAP1-DT, YAP1P1, YARS1, YBEY, YBX1, YBX2, YBX3, YDJC, YEATS2, YEATS4, YES1, YIF1B, YIPF1, YIPF4, YJU2B, YKT6, YLPM1, YME1L1, YOD1, YPEL1, YPEL3, YPEL3-DT, YPEL4,
YPEL5, YRDC, YTHDC1, YTHDC2, YTHDF1, YTHDF2, YTHDF3, YWHAB, YWHAE, YWHAG, YWHAH, YWHAH-AS1, YWHAQ, YWHAQP5, YWHAZ, YY1, YY1AP1, Y_RNA, Z82244.2, Z83851.2, Z93241.1, Z93930.2, Z94721.1, Z95114.4, Z97198.1,
Z97200.1, Z99572.1, Z99774.1, Z99943.1, ZAR1L, ZBBX, ZBED1, ZBED11, ZBED3, ZBED3-AS1, ZBED4, ZBED5, ZBED5-AS1, ZBED6, ZBED8L, ZBP1, ZBTB1, ZBTB10, ZBTB11, ZBTB12, ZBTB14, ZBTB16, ZBTB17, ZBTB18, ZBTB2,
ZBTB20, ZBTB20-AS4, ZBTB20-AS5, ZBTB21, ZBTB24, ZBTB25, ZBTB33, ZBTB34, ZBTB35, ZBTB38, ZBTB40, ZBTB44, ZBTB44-DT, ZBTB45, ZBTB47, ZBTB6, ZBTB7A, ZBTB7C, ZBTB9, ZC2HC1A, ZC2HC1B, ZC2HC1C, ZC3H10, ZC3H11A, ZC3H11D,
ZC3H12A, ZC3H12B, ZC3H12C, ZC3H12D, ZC3H14, ZC3H15, ZC3H18, ZC3H4, ZC3H6, ZC3H7A, ZC3H7B, ZC3HAV1, ZC3HAV1L, ZC3HC1, ZC4H2, ZCCHC12, ZCCHC14, ZCCHC17, ZCCHC2, ZCCHC24, ZCCHC4, ZCCHC7, ZCCHC8, ZCCHC9, ZCRB1,
ZCWPW1, ZCWPW2, ZDHHC1, ZDHHC13, ZDHHC14, ZDHHC16, ZDHHC17, ZDHHC18, ZDHHC1P1, ZDHHC2, ZDHHC20, ZDHHC21, ZDHHC22, ZDHHC23, ZDHHC24, ZDHHC4, ZDHHC5, ZDHHC6, ZDHHC7, ZDHHC8, ZDHHC9, ZEB1, ZEB1-AS1, ZEB2, ZEB2-AS1,
ZER1, ZFAND1, ZFAND2A, ZFAND2A-DT, ZFAND2B, ZFAND3, ZFAND3-DT, ZFAND4, ZFAND5, ZFAND6, ZFAS1, ZFAT, ZFC3H1, ZFHX2, ZFP28, ZFP28-DT, ZFP3, ZFP3-DT, ZFP30, ZFP36L1, ZFP36L2, ZFP37, ZFP41, ZFP62, ZFP64,
ZFP69, ZFP69B, ZFP90, ZFP91, ZFPL1, ZFPM1, ZFPM2, ZFR, ZFTA, ZFTRAF1, ZFX, ZFX-AS1, ZFYVE16, ZFYVE19, ZFYVE21, ZFYVE26, ZFYVE27, ZFYVE28, ZFYVE9, ZGLP1, ZGPAT, ZGRF1, ZHX1, ZHX1-C8orf76, ZHX3,
ZIC1, ZIC2, ZIC4, ZIK1, ZKSCAN2, ZKSCAN3, ZKSCAN5, ZKSCAN7, ZKSCAN8, ZMAT1, ZMAT3, ZMAT4, ZMIZ1, ZMIZ2, ZMPSTE24, ZMYM2, ZMYM3, ZMYM4, ZMYM5, ZMYM6, ZMYND10, ZMYND11, ZMYND12, ZMYND15, ZMYND19,
ZNF10, ZNF101, ZNF106, ZNF107, ZNF114, ZNF12, ZNF121, ZNF124, ZNF132, ZNF133, ZNF134, ZNF138, ZNF141, ZNF142, ZNF143, ZNF143-AS1, ZNF146, ZNF148, ZNF155, ZNF160, ZNF165, ZNF174, ZNF18, ZNF180, ZNF181,
ZNF182, ZNF19, ZNF2, ZNF20, ZNF200, ZNF211, ZNF212, ZNF213, ZNF213-AS1, ZNF215, ZNF217, ZNF22, ZNF22-AS1, ZNF221, ZNF223, ZNF225, ZNF225-AS1, ZNF226, ZNF23, ZNF230, ZNF230-DT, ZNF232, ZNF232-AS1, ZNF234, ZNF235,
ZNF236-DT, ZNF239, ZNF24, ZNF248, ZNF25, ZNF25-DT, ZNF250, ZNF251, ZNF254, ZNF260, ZNF263, ZNF264, ZNF266, ZNF273, ZNF274, ZNF276, ZNF276-AS1, ZNF277-AS1, ZNF280B, ZNF280D, ZNF281, ZNF286A, ZNF292, ZNF295-AS1, ZNF3,
ZNF30, ZNF302, ZNF316, ZNF318, ZNF319, ZNF32, ZNF321P, ZNF324, ZNF324B, ZNF326, ZNF331, ZNF333, ZNF334, ZNF335, ZNF337, ZNF337-AS1, ZNF33A, ZNF33B, ZNF34, ZNF341, ZNF341-AS1, ZNF343, ZNF345, ZNF346, ZNF350,
ZNF354B, ZNF362, ZNF366, ZNF367, ZNF37BP, ZNF383, ZNF384, ZNF385A, ZNF385B, ZNF394, ZNF395, ZNF396, ZNF397, ZNF398, ZNF407-AS1, ZNF408, ZNF41, ZNF410, ZNF414, ZNF418, ZNF420, ZNF423, ZNF425, ZNF426, ZNF426-DT,
ZNF428, ZNF431, ZNF433, ZNF433-AS1, ZNF436, ZNF436-AS1, ZNF438, ZNF439, ZNF441, ZNF442, ZNF443, ZNF444, ZNF445, ZNF446, ZNF45, ZNF451, ZNF461, ZNF462, ZNF467, ZNF470, ZNF470-DT, ZNF471, ZNF473, ZNF48, ZNF483,
ZNF484, ZNF488, ZNF490, ZNF496, ZNF497, ZNF500, ZNF501, ZNF503-AS2, ZNF506, ZNF507, ZNF510, ZNF511, ZNF511-PRAP1, ZNF512, ZNF512B, ZNF513, ZNF514, ZNF516, ZNF518A, ZNF518B, ZNF521, ZNF524, ZNF527, ZNF529, ZNF529-AS1,
ZNF530, ZNF532, ZNF540, ZNF543, ZNF546, ZNF547, ZNF548, ZNF549, ZNF551, ZNF554, ZNF555, ZNF556, ZNF557, ZNF558, ZNF559, ZNF559-ZNF177, ZNF561, ZNF561-AS1, ZNF562, ZNF564, ZNF565, ZNF566, ZNF566-AS1, ZNF567, ZNF568,
ZNF569, ZNF56P, ZNF57, ZNF570, ZNF571, ZNF571-AS1, ZNF572, ZNF573, ZNF574, ZNF575, ZNF576, ZNF579, ZNF580, ZNF581, ZNF583, ZNF584, ZNF585A, ZNF585B, ZNF587B, ZNF589, ZNF592, ZNF593, ZNF594, ZNF594-DT, ZNF596,
ZNF607, ZNF608, ZNF609, ZNF610, ZNF613, ZNF614, ZNF615, ZNF621, ZNF623, ZNF627, ZNF638, ZNF639, ZNF644, ZNF646, ZNF649-AS1, ZNF652, ZNF652-AS1, ZNF653, ZNF654, ZNF655, ZNF660, ZNF662, ZNF664, ZNF667, ZNF667-AS1,
ZNF668, ZNF669, ZNF671, ZNF672, ZNF674, ZNF674-AS1, ZNF675, ZNF676, ZNF682, ZNF683, ZNF684, ZNF687, ZNF687-AS1, ZNF688, ZNF689, ZNF692, ZNF692-DT, ZNF696, ZNF697, ZNF699, ZNF7, ZNF70, ZNF700, ZNF704, ZNF706,
ZNF710, ZNF713, ZNF717, ZNF718, ZNF737, ZNF74, ZNF740, ZNF746, ZNF747, ZNF747-DT, ZNF75A, ZNF76, ZNF767P, ZNF768, ZNF773, ZNF774, ZNF775, ZNF778, ZNF778-DT, ZNF780A, ZNF780B, ZNF781, ZNF783, ZNF785, ZNF786,
ZNF787, ZNF789, ZNF79, ZNF790, ZNF790-AS1, ZNF799, ZNF8, ZNF8-DT, ZNF8-ERVK3-1, ZNF800, ZNF808, ZNF821, ZNF827, ZNF829, ZNF83, ZNF830, ZNF831, ZNF837, ZNF839, ZNF850-DT, ZNF852, ZNF853, ZNF860, ZNF862, ZNF875,
ZNF876P, ZNF880, ZNF891, ZNF892, ZNF91, ZNF92, ZNFX1, ZNG1B, ZNHIT1, ZNHIT3, ZNRF1, ZNRF2, ZNRF3, ZP3, ZPBP, ZPLD1, ZPLD2P, ZPR1, ZRANB2, ZRANB2-DT, ZRANB3, ZRSR2, ZSCAN10, ZSCAN12, ZSCAN16,
ZSCAN16-AS1, ZSCAN18, ZSCAN2, ZSCAN20, ZSCAN21, ZSCAN22, ZSCAN23, ZSCAN26, ZSCAN29, ZSCAN31, ZSCAN32, ZSCAN5A, ZSCAN5A-AS1, ZSWIM3, ZSWIM4, ZSWIM6, ZSWIM7, ZSWIM8, ZSWIM9, ZWINT, ZXDB, ZXDC, ZYG11B, ZYX, ZZEF1,
ZZZ3

Factor: FOXO1 (forkhead box O1)
